# sphingolipid biosynthetic process

Organism: Homo sapiens
Source: Harmonizome dataset GO Biological Process Annotations 2023
Set type: biological process
Association: gene-biological process associations from curated gene annotations
Measurement: association by literature curation

The chemical reactions and pathways resulting in the formation of sphingolipids, any of a class of lipids containing the long-chain amine diol sphingosine or a closely related base (a sphingoid). (Gene Ontology, GO_0030148)

Genes (78):
- SPHK1 (sphingosine kinase 1)
- ORMDL3 (ORMDL sphingolipid biosynthesis regulator 3)
- FUT6 (fucosyltransferase 6)
- HACD4 (3-hydroxyacyl-CoA dehydratase 4)
- PPM1L (protein phosphatase, Mg2+/Mn2+ dependent 1L)
- KDSR (3-ketodihydrosphingosine reductase)
- ELOVL1 (ELOVL fatty acid elongase 1)
- AGK (acylglycerol kinase)
- CERS5 (ceramide synthase 5)
- ALOXE3 (arachidonate epidermal lipoxygenase 3)
- CLN8 (CLN8 transmembrane ER and ERGIC protein)
- TM9SF2 (transmembrane 9 superfamily member 2)
- SPNS2 (SPNS lysolipid transporter 2, sphingosine-1-phosphate)
- SGMS2 (sphingomyelin synthase 2)
- ST8SIA5 (ST8 alpha-N-acetyl-neuraminide alpha-2,8-sialyltransferase 5)
- SGMS1 (sphingomyelin synthase 1)
- FUT9 (fucosyltransferase 9)
- ELOVL3 (ELOVL fatty acid elongase 3)
- ASAH1 (N-acylsphingosine amidohydrolase 1)
- DEGS1 (delta 4-desaturase, sphingolipid 1)
- ALDH3B2 (aldehyde dehydrogenase 3 family member B2)
- ELOVL2 (ELOVL fatty acid elongase 2)
- SPHK2 (sphingosine kinase 2)
- SGPP2 (sphingosine-1-phosphate phosphatase 2)
- CERS3 (ceramide synthase 3)
- HACD1 (3-hydroxyacyl-CoA dehydratase 1)
- ACER1 (alkaline ceramidase 1)
- SPTLC2 (serine palmitoyltransferase long chain base subunit 2)
- ORMDL2 (ORMDL sphingolipid biosynthesis regulator 2)
- ELOVL4 (ELOVL fatty acid elongase 4)
- ORMDL1 (ORMDL sphingolipid biosynthesis regulator 1)
- ACER3 (alkaline ceramidase 3)
- ELOVL5 (ELOVL fatty acid elongase 5)
- ST8SIA3 (ST8 alpha-N-acetyl-neuraminide alpha-2,8-sialyltransferase 3)
- PNPLA1 (patatin like domain 1, omega-hydroxyceramide transacylase)
- ABCA8 (ATP binding cassette subfamily A member 8)
- ST3GAL5 (ST3 beta-galactoside alpha-2,3-sialyltransferase 5)
- B4GALT6 (beta-1,4-galactosyltransferase 6)
- VAPA (VAMP associated protein A)
- ELOVL6 (ELOVL fatty acid elongase 6)
- ACER2 (alkaline ceramidase 2)
- SMPD2 (sphingomyelin phosphodiesterase 2)
- ASAH2 (N-acylsphingosine amidohydrolase 2)
- PLPP3 (phospholipid phosphatase 3)
- PRKD2 (protein kinase D2)
- SPTSSA (serine palmitoyltransferase small subunit A)
- HACD2 (3-hydroxyacyl-CoA dehydratase 2)
- GBA1 (glucosylceramidase beta 1)
- OSBP (oxysterol binding protein)
- SMPD1 (sphingomyelin phosphodiesterase 1)
- SMPD4 (sphingomyelin phosphodiesterase 4)
- DEGS2 (delta 4-desaturase, sphingolipid 2)
- SAMD8 (sterile alpha motif domain containing 8)
- CERS4 (ceramide synthase 4)
- TLCD3B (TLC domain containing 3B)
- CERS2 (ceramide synthase 2)
- ALDH3B1 (aldehyde dehydrogenase 3 family member B1)
- ST8SIA1 (ST8 alpha-N-acetyl-neuraminide alpha-2,8-sialyltransferase 1)
- HACD3 (3-hydroxyacyl-CoA dehydratase 3)
- LARGE1 (LARGE xylosyl- and glucuronyltransferase 1)
- PLPP1 (phospholipid phosphatase 1)
- PRKD3 (protein kinase D3)
- CYP4F22 (cytochrome P450 family 4 subfamily F member 22)
- SPTLC1 (serine palmitoyltransferase long chain base subunit 1)
- FA2H (fatty acid 2-hydroxylase)
- A4GALT (alpha 1,4-galactosyltransferase (P1PK blood group))
- SPTLC3 (serine palmitoyltransferase long chain base subunit 3)
- SPTSSB (serine palmitoyltransferase small subunit B)
- PRKD1 (protein kinase D1)
- SGPL1 (sphingosine-1-phosphate lyase 1)
- PLPP2 (phospholipid phosphatase 2)
- ST6GALNAC5 (ST6 N-acetylgalactosaminide alpha-2,6-sialyltransferase 5)
- SGPP1 (sphingosine-1-phosphate phosphatase 1)
- ALOX12B (arachidonate 12-lipoxygenase, 12R type)
- CSNK1G2 (casein kinase 1 gamma 2)
- CERS6 (ceramide synthase 6)
- GDF1 (growth differentiation factor 1)
- ELOVL7 (ELOVL fatty acid elongase 7)

Link: http://amigo.geneontology.org/amigo/term/GO_0030148
